GO term: regulation of synaptic vesicle cycle
Species: Macaca mulatta
Database: Gene Ontology annotations
Description: Any process that modulates the frequency, rate or extent of the synaptic vesicle cycle.
Identifier: GO:0098693
Parent terms: is a regulation of vesicle-mediated transport
Regulates: regulates synaptic vesicle cycle
Aspect: biological process
Evidence codes: IBA biological aspect of ancestor; IEA electronic annotation

Genes annotated directly (1):
- DNAJC5 (DnaJ heat shock protein family (Hsp40) member C5): involved in, IBA; IEA

Genes annotated directly: involved in, IEA (10):
- SYN1 (synapsin I)
- PPP3R1 (protein phosphatase 3 regulatory subunit B, alpha)
- CASP3 (caspase 3)
- RAPGEF4 (Rap guanine nucleotide exchange factor 4)
- PRKAR1B (protein kinase cAMP-dependent type I regulatory subunit beta)
- BSN (bassoon presynaptic cytomatrix protein)
- ARHGDIA (Rho GDP dissociation inhibitor alpha)
- RAB3B (RAB3B, member RAS oncogene family)
- PSEN1 (presenilin 1)
- PLD1 (phospholipase D1)
